microRNA set: cell cycle G2/M phase transition
Species: Homo sapiens
Database: miEAA, miRPathDB GO Biological process mature

microRNAs (25):
- hsa-let-7e-5p
- hsa-miR-100-5p
- hsa-miR-15a-5p
- hsa-miR-15b-5p
- hsa-miR-16-5p
- hsa-miR-186-5p
- hsa-miR-18a-5p
- hsa-miR-192-5p
- hsa-miR-193b-3p
- hsa-miR-195-5p
- hsa-miR-196b-5p
- hsa-miR-200c-5p
- hsa-miR-206
- hsa-miR-210-3p
- hsa-miR-212-3p
- hsa-miR-215-5p
- hsa-miR-22-3p
- hsa-miR-26a-5p
- hsa-miR-331-3p
- hsa-miR-3659
- hsa-miR-376c-3p
- hsa-miR-490-5p
- hsa-miR-497-5p
- hsa-miR-550a-3p
- hsa-miR-92a-3p
